# Renal-hepatic-pancreatic dysplasia ORPHA:294415

Organism: Homo sapiens
Source: Enrichr library Orphanet Augmented 2021
Set type: genes associated with a disease
Resource: http://www.orphadata.org/

Genes (102):
- VMAC (vimentin type intermediate filament associated coiled-coil protein)
- SCAF11 (SR-related CTD associated factor 11)
- USP8 (ubiquitin specific peptidase 8)
- DMTF1 (cyclin D binding myb like transcription factor 1)
- TYW5 (tRNA-yW synthesizing protein 5)
- ZNF169 (zinc finger protein 169)
- DIP2A (DIP2 acetate--CoA ligase A)
- ZNF765 (zinc finger protein 765)
- NPIPB4 (nuclear pore complex interacting protein family member B4)
- GTF2IRD2 (GTF2I repeat domain containing 2)
- CHD2 (chromodomain helicase DNA binding protein 2)
- TRMT10B (tRNA methyltransferase 10B)
- UVSSA (UV stimulated scaffold protein A)
- WHAMM (WASP homolog associated with actin, golgi membranes and microtubules)
- PCF11 (PCF11 cleavage and polyadenylation factor subunit)
- RBM5 (RNA binding motif protein 5)
- CLEC2D (C-type lectin domain family 2 member D)
- MRPS17P1 (mitochondrial ribosomal protein S17 pseudogene 1)
- ZNF789 (zinc finger protein 789)
- HELB (DNA helicase B)
- SCAND2P (SCAN domain containing 2 pseudogene)
- STAG3L2 (STAG3 cohesin complex component like 2 (pseudogene))
- SYNRG (synergin gamma)
- CCNL1 (cyclin L1)
- STAG3L3 (STAG3 cohesin complex component like 3 (pseudogene))
- RSRP1 (arginine and serine rich protein 1)
- ZNF419 (zinc finger protein 419)
- GON4L (gon-4 like)
- CENATAC (centrosomal AT-AC splicing factor)
- EP400P1 (EP400 pseudogene 1)
- ZC3HAV1 (zinc finger CCCH-type containing, antiviral 1)
- DDX50P1 (DEAD-box helicase 50 pseudogene 1)
- SFI1 (SFI1 centrin binding protein)
- RRN3P3 (RRN3 pseudogene 3)
- AC005154
- ZNF101 (zinc finger protein 101)
- NKTR (natural killer cell triggering receptor)
- TRAF5 (TNF receptor associated factor 5)
- CLNK (cytokine dependent hematopoietic cell linker)
- SCYL3 (SCY1 like pseudokinase 3)
- DNASE1 (deoxyribonuclease 1)
- TRIM38 (tripartite motif containing 38)
- ZNF321P (zinc finger protein 321, pseudogene)
- SLC25A45 (solute carrier family 25 member 45)
- NEK8 (NIMA related kinase 8)
- GOLGA8R (golgin A8 family member R)
- INPP5B (inositol polyphosphate-5-phosphatase B)
- IRAK4 (interleukin 1 receptor associated kinase 4)
- ZFC3H1 (zinc finger C3H1-type containing)
- ZCCHC8 (zinc finger CCHC-type containing 8)
- ZNF674 (zinc finger protein 674)
- MITD1 (microtubule interacting and trafficking domain containing 1)
- TRIM56 (tripartite motif containing 56)
- PABIR3 (PABIR family member 3)
- PARP15 (poly(ADP-ribose) polymerase family member 15)
- GTF2IP20 (general transcription factor IIi pseudogene 20)
- CCT6A3P (chaperonin containing TCP1 family member 6A3, pseudogene)
- NSUN5P1 (NSUN5 pseudogene 1)
- AHSA2P (activator of HSP90 ATPase homolog 2, pseudogene)
- KIN (Kin17 DNA and RNA binding protein)
- NIBAN3 (niban apoptosis regulator 3)
- MRNIP (MRN complex interacting protein)
- NPHP3 (nephrocystin 3)
- HYPK (huntingtin interacting protein K)
- ZNF766 (zinc finger protein 766)
- ZNF611 (zinc finger protein 611)
- RNF213 (ring finger protein 213)
- RHD (Rh blood group D antigen)
- CEP135 (centrosomal protein 135)
- NADSYN1 (NAD synthetase 1)
- NFATC2IP (nuclear factor of activated T cells 2 interacting protein)
- CATSPERG (catsper channel auxiliary subunit gamma)
- DCLRE1C (DNA cross-link repair 1C)
- RBM39 (RNA binding motif protein 39)
- CA5B (carbonic anhydrase 5B)
- TRIM73 (tripartite motif containing 73)
- ZNF345 (zinc finger protein 345)
- HEMK1 (HemK methyltransferase 1, mitochondrial release factors N(5)-glutamine)
- TTLL3 (tubulin tyrosine ligase like 3)
- ABRAXAS1 (abraxas 1, BRCA1 A complex subunit)
- CLK3 (CDC like kinase 3)
- GABPB2 (GA binding protein transcription factor subunit beta 2)
- OFD1 (OFD1 centriole and centriolar satellite protein)
- TRIM52 (tripartite motif containing 52)
- PIGL (phosphatidylinositol glycan anchor biosynthesis class L)
- RPL32P3 (ribosomal protein L32 pseudogene 3)
- ELMOD3 (ELMO domain containing 3)
- CA5A (carbonic anhydrase 5A)
- PDXDC2P (pyridoxal dependent decarboxylase domain containing 2, pseudogene)
- PLEKHM1P1 (pleckstrin homology and RUN domain containing M1 pseudogene 1)
- ZMYM6 (zinc finger MYM-type containing 6)
- ZNF26 (zinc finger protein 26)
- PHYKPL (5-phosphohydroxy-L-lysine phospho-lyase)
- MYCBPAP (MYCBP associated protein)
- CCDC200 (coiled-coil domain containing 200)
- NBPF11 (NBPF member 11)
- ZNF665 (zinc finger protein 665)
- ZNF587 (zinc finger protein 587)
- FNBP4 (formin binding protein 4)
- PCSK7 (proprotein convertase subtilisin/kexin type 7)
- CNR2 (cannabinoid receptor 2)
- SNX29P2 (sorting nexin 29 pseudogene 2)
